tRNA wobble cytosine modification
Dictyostelium discoideum, Gene Ontology annotations

The process in which a cytosine at position 34 of a tRNA is post-transcriptionally modified. The wobble nucleoside of the tRNA sequence  (position 34) corresponds to the first position of the anticodon.

Identifier: GO:0002101
Parent terms: is a tRNA wobble base modification
Child terms with annotated genes: tRNA wobble base cytosine methylation (1); tRNA wobble base lysidine biosynthesis (1)
Aspect: biological process
Evidence codes: IBA biological aspect of ancestor

Genes annotated directly (1):
- nat10 (hypothetical protein): involved in, IBA

Further genes annotated to more specific terms (2):
- DDB_G0295715 (NOL1/NOP2/Sun family protein)
- DDB_G0293548 (hypothetical protein)
